virion assembly
Sus scrofa, Gene Ontology annotations

A late phase of the viral life cycle during which all the components necessary for the formation of a mature virion collect at a particular site in the cell and the basic structure of the virus particle is formed.

Identifier: GO:0019068
Synonyms: viral assembly; viral particle assembly; virion assembly and maintenance; virion organization; virus assembly; virus particle assembly
Parent terms: is a viral process; part of viral life cycle
Child terms with annotated genes: viral genome packaging (1); viral budding (12)
Aspect: biological process
Evidence codes: IEA electronic annotation

Genes annotated directly: involved in, IEA (13):
A0A287A0G8, A0A5G2QDL5, A0A5G2QZ57, A0A5G2R239, A0A8W4FA32, A0A8W4FB38, APOE, BICD1, F8S326, LOC110256649, RAB43, TBC1D20, USP6NL

Further genes annotated to more specific terms (13):
CHMP1A, CHMP2A, CHMP2B, CHMP4A, CHMP5, CHMP6, LRSAM1, MVB12A, MVB12B, PC, VPS37B, VPS4A, VPS4B
